Regulator: BCOR (BCL6 corepressor)
Species: Homo sapiens
Database: RegNetwork

Targets (12):
BCL6, CPNE1, CPNE2, CPNE4, HDAC1, HDAC3, HDAC4, HDAC5, HDAC6, MLLT3, SP1, USP7
